Organism: Homo sapiens
Source: Enrichr library BioPlex 2017
Set type: proteins that physically interact with the named protein or belong to its complex
Resource: http://bioplex.hms.harvard.edu/

Genes (20):
C6orf141, CDC16, CELA1, IFT172, JPH1, KLHL20, P3H1, P3H2, PBX2, PPP2R3B, PRMT2, RFPL4B, SHCBP1, TBCCD1, TCEAL9, THSD4, TOMM40, TRIM27, ZMYND19, ZNRD2

Gene list: KRBA1
